# Lymphedema congenital

Organism: Homo sapiens
Source: Enrichr library Rare Diseases AutoRIF ARCHS4 Predictions
Set type: genes associated with a disease
Resource: https://amp.pharm.mssm.edu/geneshot/

Genes (200):
TNRC18, GAK, SLC12A4, HSPG2, TNS1, SNX33, TFE3, ANAPC2, FURIN, SEC61A1, KIF1C, ATRN, FAM168B, MAPKAPK2, LAMB2, MCM3AP, PLXNB2, SMTN, ZNF865, SZRD1, WDR1, PLCG1, KMT2B, RUSF1, EPAS1,
BLTP2, GCN1, PBX2, FKBP10, PRRC2B, PRRC2A, EEF2, RPTOR, RRBP1, MAP4, HDLBP, SMG5, ARHGEF2, ARHGAP35, SUPT6H, DNM2, INF2, DAB2IP, FBXL19, LZTS2, MXD4, INTS1, TRIP12, MYO1C, GBF1,
RAB35, SYMPK, POLR2A, NEURL4, SCAF1, SENP3, TBC1D2B, NFE2L1, PHRF1, NUCB1, U2AF2, ACTN4, ADGRA2, SEC16A, ATXN7L3, ARFGAP1, CCAR2, ATP2A2, MYH9, USP19, NOMO1, SDF4, SELENON, KDM5C, FBRS,
DVL1, FLNA, RAB11FIP5, ABCC1, HCFC1, COL18A1, MFN2, SBF1, MINK1, SEPTIN9, ARHGEF11, DHX38, SF1, LRP5, MAN1B1, ISY1-RAB43, BCAR1, TIMP2, EXOC7, CNOT12, MGAT4B, EIF4G1, DOCK6, SLC4A2, SH3PXD2A,
CHD3, MOGS, PTPN23, ARHGEF17, AKT1, SRCAP, SPTBN1, JCAD, DYNC1H1, NDST1, CHPF2, HNRNPUL1, MAN2C1, GANAB, KHNYN, PKD1P1, HTT, CARM1, TGFBR2, PRR12, GPR107, MAFK, STRN4, MYO18A, TSPAN9,
ATN1, LENG8, ZSWIM8, PNPLA6, H6PD, LRP1, ANO6, SIN3B, CENPB, ABL1, PIEZO1, PCNX3, TRIO, ZC3H7B, REXO1, RP11-958N24.1, TBC1D9B, ASXL1, SRRM2, CIC, NELFB, LAMC1, PRPF8, CLUH, DLST,
FLII, RAI1, MAST2, OGDH, SPTAN1, ADD1, ANKRD52, UBR4, TRRAP, SKI, CDC42BPB, ATXN2L, TNS2, PLXND1, ECE1, BCL9L, ACIN1, POFUT2, SLC38A10, UPF1, GTF3C1, CLPTM1, NOP9, SLC39A7, ZDHHC5,
PRKACA, INPPL1, NID1, NPLOC4, AP3D1, DAPK3, NUMA1, HUWE1, WDR81, ERF, BAG6, PIP5K1C, LAMB1, PRKCSH, NCOR2, TMEM63B, MPRIP, PPP1R12C, PLEKHM2, TMEM259, TAOK2, TLN1, HDAC7, SNRNP70, DVL3
